GO term: histone octamer slider activity
Species: Bos taurus
Database: Gene Ontology annotations
Description: A chromatin remodeler activity that slides core histone octamers along chromosomal DNA.
Identifier: GO:0140751
Synonyms: histone octamer sliding activity
Parent terms: is a ATP-dependent chromatin remodeler activity
Child terms with annotated genes: nucleosome array spacer activity (2)
Aspect: molecular function
Evidence codes: IEA electronic annotation

Genes annotated directly (2):
- RSF1 (remodeling and spacing factor 1): enables, IEA
- SMARCA5 (SWI/SNF related, matrix associated, actin dependent regulator of chromatin, subfamily a, member 5): enables, IEA

Further genes annotated to more specific terms (2):
SMARCA4, SMARCAD1
